Disease: myotonia permanens
Species: Homo sapiens
Database: GenCC gene-disease validity submissions
Identifier: MONDO:0020482

Genes (1):
- SCN4A (sodium voltage-gated channel alpha subunit 4): supportive (autosomal dominant, Orphanet) PMID:8308722
